Organism: Homo sapiens
Source: ChEA3 tissue library, fibroblast
Content: genes co-expressed with the factor in samples of this tissue

Co-expressed genes (300):
RPSAP34, MIOXP1, LACTBL1, DEFB132, BPIFB6, DSPP, CRISP1, LCN8, P2RY10BP, GPR42, HSD3BP2, SIGLEC12, GAS2L1P1, CST9, ZNF804B, BNIP3P41, CYP2C19, TRPC2, CT476828.21, CT476828.5, FABP3P2, TLR12P, ZNF541, THEMIS3P, C16orf78,
OR1M1, ZNF646P1, OR2G6, APCS, IFNL3, RP11-380D15.2, NCR2, FAM47A, OR2AP1, KRT125P, MTND2P18, RP11-59D5__B.3, RP11-501H19.2, HDGFL1, RP11-692E14.1, KRT18P50, ANKRD66, RAD54L2, FATE1, SAGE3P, LIPT1P1, SPATA31D3, PASD1, DUX4L19, NLRP2B,
RFPL3, ABCD1P2, RP11-534P19.1, PNPT1P2, OR14C36, RP11-88L20.1, USP17L27, USP17L28, USP17L29, USP17L30, AC018880.1, RP11-626K17.5, OR5T3, MTND3P13, AC005255.6, IFNA16, GARIN3, FAM24A, MTND4P5, MARK2P13, MTND1P28, FMO10P, OPN1MW3, OR51L1, MTND5P35,
ITIH6, RP11-282M24.1, AC092638.1, RP11-182E14.1, RP11-334E6.4, AP000403.3, OR10G6, SCGN, NIP7P1, NDUFS5P4, RP11-768G3.1, UGT2B29P, CLUHP11, RP11-170L3.7, RP11-468N14.5, SLC2A7, C1QL1P1, HIRAP1, OR5M3, RP11-179G8.1, PIGPP4, GLUD1P9, AC136352.1, FTHL17, VN1R36P,
RP11-815J4.5, SPO11, OR6C75, OR2T6, SPATA31D4, SLC20A1P3, OR5BB1P, OR8A2P, DNAJB8, TMPRSS11GP, AC093063.2, OR7G2, OR4F7P, CARTPT, OR5AC4P, RP11-589N15.1, RP11-399F4.1, RPL32P35, OR13A1, MARVELD2, PABPC1P8, LONRF2P2, GUCY2F, LYZL2, HORMAD2,
RP11-358N4.6, OR4Q1P, MED15P8, RP11-434H6.2, RP11-50I19.1, FAM166AP6, POM121L3P, OR1I1, SLC34A1, PRAMEF22, RP11-16P20.2, UBTFL1, OR5BL1P, RNF152P1, TRPV5, GFRA4, RP4-591B8.3, PRAMEF34P, RP11-104H15.12, LILRA1, GTF2F2P2, ADAM2, KLK15, IRF5P1, RP11-746P2.6,
MTND4P27, IL17A, EI24P3, SPATA31A6, RP11-366M4.19, POTEA, RP11-402P6.2, OR11H2, NPAP1P6, SLC10A2, CCR2, RP11-342M1.6, VN2R1P, PPP1R2C, RP11-126O22.9, TRIM60P15, SLC22A12, TRIM60P13, NXF2B, LYPLA1P1, PAWRP1, AC090954.5, NPAP1P4, PRR35, AKAP4,
RP11-548K12.5, OR52N3P, TRAV3, LA16C-60G3.6, OR6B3, PPIAP17, GOLGA8EP, SPATA31F2P, MGAM2, RP11-41L14.1, RPSAP68, POM121L1P, FAM187B2P, RP11-104C4.2, VN2R3P, FMR1NB, FABP9, ACTL9, RP3-477O4.5, BMP6P1, GRAMD4P2, OTP, TCP11X2, KRTAP10-7, MAGEB1,
AGR3, TMEM174, RP11-457I16.4, OR6C3, OR51I2, CRP, DUX4L18, CTAGE16P, CROCCP1, ELOA3DP, BRS3, SPZ1, OR8C1P, AVPR2, PRAMEF15, RP11-339F13.2, KNCN, SPRR2B, RP3-431A14.4, RP11-314A15.3, CTD-2014B16.1, PUDPP3, OR4K15, STRCP1, KRTAP9-12P,
TLK1P1, RP11-813B8.1, CICP5, LOXHD1, OR2AG1, CICP13, RARRES2P1, BPIFA4P, PPP1R26P3, LGALS9B, APOA5, VWC2L, FOXD4L6, TSPO2, SUPT20HL2, PARVG, EIF4A3P1, RP11-344N17.9, RP11-131O15.2, AQP2, C11orf40, DUX4L34, AC018892.9, PDHA2, CTD-2501O3.2,
BX842568.2, KYNUP2, TMEM82, RAB28P2, RP11-486O13.5, RP11-64C12.7, CTD-2649C14.1, RP11-216N14.5, MROH4P, LL22NC03-88E1.17, UMOD, HK3, AC013444.1, OR5B19P, RP11-433P17.1, ENPP7P11, ZSWIM5P3, IL17REL, MTCYBP21, ENTR1P1, ACY3, CASR, OR5BK1P, OR10G4, NLRP6,
RP11-746P2.3, DUX4L28, MTND1P24, REXO1L3P, ETV3L, RP11-480D4.4, RP11-338N12.1, SPATA31D5P, RP11-529A4.15, RP11-275N1.3, KRTAP8-3P, CTD-3073N11.7, RP11-10G15.4, TCP10L2, TEKT1, OR5BM1P, WBP1LP11, GSX1, OR13F1, RP4-552O12.1, PNMA5, TRIM49B, GCNT1P1, RP11-684B2.5, IGKV2OR22-3

Transcription factor: ZNF705G (zinc finger protein 705G)
